KMBC-2
Homo sapiens, Enrichr library DepMap CRISPR GeneDependency CellLines 2023

Set type: genes whose CRISPR knockout reduces the fitness of a cancer cell line
Resource: https://depmap.org/

Genes (348):
AARS2, ALG10B, AMY2A, ANKRD11, ANKRD52, AP3S1, AQP7, ARHGAP23, ARHGEF5, ARID2, ASCC3, ASS1, ATP23, ATP5ME, ATP5MG, ATP5PO, ATP7A, ATXN10, AURKAIP1, BARD1, BCL9, BECN1, BIRC6, BRCA2, BRIP1,
C1QBP, C8orf33, CA5A, CARM1, CBX1, CCDC184, CCDC74B, CCNE1, CD276, CDC25B, CDK5RAP3, CEP43, CEP97, CERS2, CHMP1A, CIMAP3, CIT, CMIP, CNIH4, CNN2, CNOT2, CNOT9, CNTNAP3, COA3, COA5,
COG2, COG4, COIL, COX11, COX15, COX4I1, COX5B, COX6B1, COX6C, COX8A, CPAMD8, CPNE2, CSPG4, CTDNEP1, DDA1, DHX30, DHX40, DICER1, DIDO1, DLGAP5, DMRTC2, DNAJB6, DPM3, DROSHA, DUSP22,
DYNC1LI2, E2F1, E2F3, EARS2, EDC4, EEF1E1, EEFSEC, EFNA3, EFR3A, EGFR, EIF3L, EPC2, EPS8L3, ERAL1, ERBB2, FADD, FAM91A1, FAR2, FASTKD5, FBXO42, FKBP1A, FLII, FOXM1, FZR1, GATAD2A,
GJA3, GLIPR1L1, GLRX5, GOLGA6B, GPATCH1, GRSF1, HAO2, HIGD2A, HJV, HK2, HNRNPA1, HSF1, HYDIN, IBA57, ICE2, IGLON5, IMMT, INTS10, IRS2, ITGB5, JUNB, KCNA10, KCNC4, KIAA1143, KIF14,
KIF18B, KIF2C, KLF5, KLF7, KNTC1, KRAS, KRT33A, KRTAP10-9, KRTAP4-3, LAMTOR4, LEMD3, LENG1, LGALS9, LGALS9B, LLPH, LRRC15, LST1, LYRM2, MAF, MAF1, MAP3K7, MARCHF5, MARK2, MDM2, MED10,
MED7, METTL15, METTL17, MIOS, MIPEP, MKRN1, MLX, MPV17L2, MRPL11, MRPL13, MRPL15, MRPL16, MRPL17, MRPL18, MRPL19, MRPL20, MRPL23, MRPL24, MRPL28, MRPL3, MRPL44, MRPL48, MRPL50, MRPL58, MRPL9,
MRPS18B, MRPS18C, MRPS25, MRPS27, MRPS28, MRPS30, MRPS31, MRPS6, MRPS7, MRPS9, MT2A, MTIF2, MTRF1L, MTRFR, MYBL2, MYL6, MYO1H, MYO9B, MZT2A, NAA30, NAA35, NCKAP1, NCOR1, NDE1, NDUFA1,
NDUFA10, NDUFA13, NDUFA2, NDUFA3, NDUFA6, NDUFA8, NDUFAF3, NDUFAF7, NDUFB11, NDUFB4, NDUFB6, NDUFB8, NDUFS1, NDUFS2, NDUFV1, NDUFV2, NFE2L3, NFKBIE, NFRKB, NFU1, NISCH, NPB, NRDC, NSUN4, NUTM2A,
NXT1, OLFML3, OR2T2, OR6C6, OR7G2, OR8A1, OST4, PALB2, PARL, PDCD5, PDCD6, PDCD6IP, PDSS1, PDZK1, PEX11B, PFDN4, PHC1, PIK3R4, PITRM1, PNISR, POLG2, POLR2M, PPARG, PPARGC1B, PPME1,
PPP1R1A, PRCC, PRDX2, PRORP, PRRC2A, PSTK, PTAR1, PTTG1, PYURF, QRSL1, RAB6A, RAC3, RARS2, RBM10, RBSN, RCC1L, RCOR1, RMND1, RNF168, RPE65, RPL41, RRAGC, RXRA, SEPHS2, SEPSECS,
SETD1B, SETD5, SETDB1, SHLD2, SLC25A5, SLC39A10, SLC6A6, SLX9, SNAP29, SNRNP48, SOS1, SOWAHC, SPAG5, SPATA31A7, SPINT1, SSR2, ST3GAL1, STARD7, STX4, STXBP3, SVBP, TACC3, TADA2A, TBL1XR1, TEDC1,
TEDC2, TEF, TEFM, TFAP4, TIMMDC1, TMEM230, TMEM242, TNPO1, TNXB, TOR2A, TP63, TPH2, TRAF2, TRIM28, TRIM61, TRIP13, TRIT1, TSC22D2, TTC7A, TUBB4B, TUBD1, TWNK, UBA5, UBE2V1, UFL1,
UFM1, UPF3A, UQCRB, UQCRQ, UXS1, VCF2, VPS36, VPS45, VPS4B, VPS8, WAC, WARS2, WDR73, YEATS2, YME1L1, YPEL1, ZC3H13, ZFP69, ZFX, ZNF143, ZNF468, ZNF658, ZZZ3
